Organism: Gallus gallus
Source: Gene Ontology annotations
Aspect: biological process
Evidence codes: IEA electronic annotation

Genes annotated directly (1):
- PARK7 (Parkinsonism associated deglycase): involved in, IEA

GO term: glyoxal catabolic process
The chemical reactions and pathways resulting in the breakdown of glyoxal.
Identifier: GO:1903190
Synonyms: glyoxal breakdown; glyoxal catabolism; glyoxal degradation
Parent terms: is a aldehyde catabolic process; is a glyoxal metabolic process
